Organism: Drosophila melanogaster
Source: Gene Ontology annotations
Aspect: molecular function
Evidence codes: IBA biological aspect of ancestor; IDA direct assay; IEA electronic annotation; IMP mutant phenotype

Genes annotated directly (6):
- CG10584 (uncharacterized protein): enables, IEA; IBA
- csul (capsuleen): enables, IMP PMID:17164419
- HemK1: enables, IEA
- HemK2: enables, IDA (has input eRF1; part of positive regulation of translational termination) PMID:38881530; IBA
- Ntmt: enables, IEA
- Setd3 (SET domain containing 3): enables, IEA

Further genes annotated to more specific terms (62):
- agt (O-6-alkylguanine-DNA alkyltransferase)
- Art1
- Art2
- Art3
- Art4
- Art6
- Art7
- Art8
- Art9
- ash1 (absent, small, or homeotic discs 1)
- CG10909 (uncharacterized protein)
- CG10947 (uncharacterized protein)
- CG11474 (uncharacterized protein)
- CG11475 (uncharacterized protein)
- CG17219 (uncharacterized protein)
- CG17726 (uncharacterized protein)
- CG2614 (uncharacterized protein)
- CG2921 (uncharacterized protein)
- CG32152 (uncharacterized protein)
- CG33230 (uncharacterized protein)
- CG3337 (uncharacterized protein)
- CG3793 (uncharacterized protein)
- CG4161 (uncharacterized protein)
- CG4565 (uncharacterized protein)
- CG5013 (uncharacterized protein)
- CG5339 (uncharacterized protein)
- CG7889 (uncharacterized protein)
- CG9154 (uncharacterized protein)
- CG9643 (uncharacterized protein)
- Dph5
- E(z) (Enhancer of zeste)
- egg (eggless)
- Fib (Fibrillarin)
- G9a (G9a)
- gpp (grappa)
- ham (hamlet)
- Hmt4-20
- Icmt
- Lpt (Lost PHDs of trr)
- NSD (Nuclear receptor binding SET domain protein)
- Pcmt (Protein-L-isoaspartate (D-aspartate) O-methyltransferase)
- Set1 (SET domain containing 1)
- Set2 (SET domain containing 2)
- Set8 (SET domain containing 8)
- Smyd3 (SET and MYND domain containing, class 3)
- Smyd4-1 (SET and MYND domain containing, class 4, member 1)
- Smyd4-2 (SET and MYND domain containing, class 4, member 2)
- Smyd4-3 (SET and MYND domain containing, class 4, member 3)
- Smyd4-4 (SET and MYND domain containing, class 4, member 4)
- Smyd5 (SET and MYND domain containing, class 5)
- SmydA-1 (SET and MYND domain containing, arthropod-specific, member 1)
- SmydA-2 (SET and MYND domain containing, arthropod-specific, member 2)
- SmydA-3 (SET and MYND domain containing, arthropod-specific, member 3)
- SmydA-4 (SET and MYND domain containing, arthropod-specific, member 4)
- SmydA-5 (SET and MYND domain containing, arthropod-specific, member 5)
- SmydA-6 (SET and MYND domain containing, arthropod-specific, member 6)
- SmydA-7 (SET and MYND domain containing, arthropod-specific, member 7)
- SmydA-8 (SET and MYND domain containing, arthropod-specific, member 8)
- SmydA-9 (SET and MYND domain containing, arthropod-specific, member 9)
- Su(var)3-9 (Suppressor of variegation 3-9)
- trr (trithorax-related)
- trx (trithorax)

GO term: protein methyltransferase activity
Catalysis of the transfer of a methyl group (CH3-) to a protein.
Identifier: GO:0008276
Synonyms: protein methylase activity
Parent terms: is a methyltransferase activity; is a catalytic activity, acting on a protein
Child terms with annotated genes: methylated-DNA-[protein]-cysteine S-methyltransferase activity (1); protein-arginine N-methyltransferase activity (12); protein-lysine N-methyltransferase activity (41); protein-L-histidine N-tele-methyltransferase activity (2); protein-glutamine N-methyltransferase activity (4); histone methyltransferase activity (37); protein carboxyl O-methyltransferase activity (7); N-terminal protein N-methyltransferase activity (1); protein-cysteine methyltransferase activity (1); protein-L-histidine N-pros-methyltransferase activity (1); diphthine methyl ester synthase activity (1)
